Organism: Bos taurus
Source: Gene Ontology annotations
Aspect: biological process
Evidence codes: IBA biological aspect of ancestor; IEA electronic annotation; ISS sequence or structural similarity

Genes annotated directly (1):
- CDC123 (cell division cycle 123): involved in, IEA; ISS; IBA

GO term: eukaryotic translation initiation factor 2 complex assembly
The aggregation, arrangement and bonding together of a set of components to form an eukaryotic translation initiation factor 2 complex.
Identifier: GO:1905143
Synonyms: eIF-2 assembly; eIF-2 formation; eIF2 assembly; eIF2 formation; eukaryotic translation initiation factor 2 complex formation
Parent terms: is a protein-containing complex assembly
